positive regulation of ATP biosynthetic process (GO:2001171)
Rattus norvegicus, miEAA, GO Annotations indirect mature

microRNAs (13):
rno-miR-9a-5p, rno-miR-101b-3p, rno-miR-17-5p, rno-miR-140-5p, rno-miR-124-3p, rno-miR-93-5p, rno-miR-34a-5p, rno-miR-98-5p, rno-miR-138-5p, rno-miR-27a-3p, rno-let-7a-5p, rno-miR-200a-3p, rno-miR-18a-5p
